PCDHB11
Homo sapiens, miEAA, miRTarBase mature

microRNAs (46):
hsa-miR-4284, hsa-miR-1286, hsa-miR-190b-5p, hsa-miR-4728-5p, hsa-miR-4786-5p, hsa-miR-450a-1-3p, hsa-miR-873-5p, hsa-miR-1290, hsa-miR-190a-5p, hsa-miR-3122, hsa-miR-6779-5p, hsa-miR-24-3p, hsa-miR-30c-2-3p, hsa-miR-6780a-5p, hsa-miR-7977, hsa-miR-887-5p, hsa-miR-30b-3p, hsa-miR-769-5p, hsa-miR-208a-5p, hsa-miR-3672, hsa-miR-3190-5p, hsa-miR-30c-1-3p, hsa-miR-3689c, hsa-miR-665, hsa-miR-219b-3p,
hsa-miR-548s, hsa-miR-4768-3p, hsa-miR-302f, hsa-miR-6785-5p, hsa-miR-6788-5p, hsa-miR-8055, hsa-miR-6864-3p, hsa-miR-149-3p, hsa-miR-6799-5p, hsa-miR-3689b-3p, hsa-miR-1273h-5p, hsa-miR-4722-5p, hsa-miR-3913-5p, hsa-miR-564, hsa-miR-3689a-3p, hsa-miR-6883-5p, hsa-miR-4740-3p, hsa-miR-6849-3p, hsa-miR-6513-5p, hsa-miR-208b-5p, hsa-miR-7106-5p
